Transcription factor: Wnt5a (WNT family member 5A)
Species: Mus musculus
Database: TFLink, small- and large-scale evidence

Targets (2):
Ptx3 Ret
